histone H2AXS139 kinase activity
Canis lupus familiaris, Gene Ontology annotations

Catalysis of the reaction: histone H2AX-serine (position 139) + ATP = histone H2AX-phosphoserine (position 139) + ADP. This reaction is the addition of a phosphate group to the serine residue at position 139 of histone variant H2AX.

Identifier: GO:0035979
Parent terms: is a protein serine/threonine kinase activity; is a histone H2AX kinase activity
Aspect: molecular function
Evidence codes: IEA electronic annotation; ISS sequence or structural similarity

Genes annotated directly (3):
- ATM (ATM serine/threonine kinase): enables, IEA
- ATR (ATR serine/threonine kinase): enables, IEA
- PRKDC (protein kinase, DNA-activated, catalytic subunit): enables, ISS
